# multiple system atrophy

Organism: Mus musculus
Source: Rat Genome Database disease ontology annotations
Evidence codes: IDA direct assay; IEP expression pattern; ISO sequence orthology

A syndrome complex composed of three conditions which represent clinical variants of the same disease process: STRIATONIGRAL DEGENERATION; SHY-DRAGER SYNDROME; and the sporadic form of OLIVOPONTOCEREBELLAR ATROPHIES. Clinical features include autonomic, cerebellar, and basal ganglia dysfunction. Pathologic examination reveals atrophy of the basal ganglia, cerebellum, pons, and medulla, with prominent loss of autonomic neurons in the brain stem and spinal cord. (From Adams et al., Principles of Neurology, 6th ed, p1076; Baillieres Clin Neurol 1997 Apr;6(1):187-204; Med Clin North Am 1999 Mar;83(2):381-92)

Genes annotated directly (12):
- Coq2 (coenzyme Q2 4-hydroxybenzoate polyprenyltransferase): ISO from CTD; ISO from ClinVar PMID:25741868
- Gdnf (glial cell line derived neurotrophic factor): IDA PMID:22281106
- Fas (Fas cell surface death receptor): ISO PMID:23372841
- Ambra1 (autophagy/beclin 1 regulator 1): ISO PMID:27875637
- Klk6 (kallikrein related-peptidase 6): ISO PMID:12928483
- Mt3 (metallothionein 3): ISO PMID:20039155
- Snca (synuclein, alpha): ISO PMID:9749615
- Slc6a6 (solute carrier family 6 (neurotransmitter transporter, taurine), member 6): IEP PMID:24304186; ISO PMID:24304186
- Igf2 (insulin-like growth factor 2): severity, ISO PMID:20683839
- Mapt (microtubule-associated protein tau): ISO from ClinVar PMID:25741868
- Mir96 (microRNA 96): IEP PMID:24304186; ISO PMID:24304186
- Slc1a1 (solute carrier family 1 (neuronal/epithelial high affinity glutamate transporter, system Xag), member 1): IEP PMID:24304186; ISO PMID:24304186

Further genes annotated to more specific terms (24):
Pdia3, Phka1, Atxn2, Atxn7, Atp5f1b, Rtl9, Hspa8, Avp, Kmt2d, Tsen54, Pomt2, Hspa5, Tbp, Nqo1, Vac14, Nup62, Aptx, Hyou1, Hmox1, Atp2b3, Pde10a, P4hb, Amer1, Nhsl2

Identifier: DOID:4752
Synonyms: multiple system atrophies; multiple system atrophy syndrome; multisystem atrophies; multisystem atrophy; multisystemic atrophy
Parent terms: is a synucleinopathy; is a neurodegenerative disease; is a syndrome; is a movement disease; is a basal ganglia disease; is a Primary Dysautonomias
Child terms with annotated genes: striatal degeneration 2 (1); olivopontocerebellar atrophy (20); striatonigral degeneration (2); Shy-Drager Syndrome (2); Multiple System Atrophy (MSA) with Orthostatic Hypotension (1)
